increased cholesterol level
Mus musculus (genes given as human orthologs), Harmonizome dataset MPO Gene-Phenotype Associations

greater than normal amount in the body of the principal sterol of vertebrates and the precursor of many steroids, including bile acids and steroid hormones; it is a component of the plasma membrane lipid bilayer and of plasma lipoproteins and can be found in all animal tissues (Mammalian Phenotype Ontology, MP_0003982)

Link: http://www.informatics.jax.org/searches/Phat.cgi?id=MP:0003982
Set type: phenotype
Association: gene-phenotype associations from phenotyping studies of knockout mice
Measurement: association by various assays depending on phenotype

Genes (199):
AQP8, ARHGDIA, TMEM68, ILKAP, NR1D1, APOA2, TLR5, NOS3, DDIT3, LAMA2, TYK2, CDKN1B, VLDLR, APOC1, SMPD1, DLK1, PLVAP, ADIPOR1, LIPA, GPR39, CPE, SLC10A2, LIPE, SREBF1, NR1D2,
IL10, ABCB11, LIPG, IRS2, DARS2, CRH, WHRN, LDLRAP1, STARD3, RRM2B, GPBAR1, SFRP5, BBS5, APOBEC1, PDZK1, PPARA, USP33, PLA2G6, ESR1, CACNG3, RGS4, SIRT6, MBTPS1, FGF23, NPC2,
SIK3, MPV17, FTO, AQP12A, ABCC2, FABP3, PRLHR, TNS2, CLPS, FLG, ADCYAP1, DNAJC5G, CDKN1A, SNAP47, PCTP, PIK3C2A, BCO1, PLAGL2, SAA1, ADORA2B, TBC1D2B, CTF1, REG3G, LCAT, DIXDC1,
GPR12, GPIHBP1, NPHP3, LPIN1, SOAT2, SCARB1, LRP5, UHMK1, APOA5, SLC37A4, PON1, RGN, PLTP, SIRT3, CIB2, FGF10, CLOCK, PRKCI, KDM3A, ASNS, MTTP, NOS2, MAP3K1, SIRT2, LAMB2,
NEU4, TCEAL9, MECP2, CD36, HNF1A, SMYD2, GIT2, TNFSF4, MRAP2, OSMR, TSHR, HPN, CYP27A1, FFAR4, UACA, TCF7, NPC1, HSD11B1, BBS4, EPM2A, RSBN1, ALOX5, UTS2, TERF2IP, KMT2B,
FGF21, LMF1, OSBPL8, CYP19A1, LIPC, SAMD4A, PSEN1, ACADS, ABCG1, SSTR1, LEP, GALR3, NCOA6, TUB, SOAT1, ATXN2, WRN, ADGRF5, PPARD, NMU, BAG3, APOA1, SLC3A1, KCNE3, GCGR,
STK32A, PPARG, GPR26, CSPG4, SLCO1B3, SLC2A8, SPTLC2, CEBPA, HIF1AN, APC, CCDC77, OCA2, SCP2, GPD2, TM9SF4, TRPC2, DBI, DDI2, G6PC1, JUND, ARSK, TXNIP, AGL, APOE, LEPR,
BRD2, MIR122, LDLR, GNMT, NRCAM, SERPINA12, ADCY10, NR1H4, NR1H3, SCIMP, AP2A2, APOB, ABCA12, ASPM, SERF1A, ANGPTL6, LPL, NPL, BSCL2, APOF, P2RX6, SEC61A1, COL4A5, ALMS1
